Septicemia
Homo sapiens, DisGeNET, curated associations

UMLS: C0036690
Class: Disease or Syndrome

Associated genes (24):
- ADM (adrenomedullin): score 0.40; CTD; 1 papers
- ANGPT1 (angiopoietin 1): score 0.40; CTD; 1 papers
- CASP3 (caspase 3): score 0.40; CTD; 1 papers
- CSF3 (colony stimulating factor 3): score 0.40; CTD; 1 papers
- HMGB1 (high mobility group box 1): score 0.40; CTD; 2 papers
- IFNG (interferon gamma): score 0.40; CTD; 1 papers
- IL10 (interleukin 10): score 0.40; CTD; 1 papers
- NOS2 (nitric oxide synthase 2): score 0.40; CTD; 2 papers
- PROC (protein C, inactivator of coagulation factors Va and VIIIa): score 0.40; CTD; 2 papers
- TLR4 (toll like receptor 4): score 0.40; CTD; 1 papers
- TNF (tumor necrosis factor): score 0.40; CTD; 3 papers
- LTA (lymphotoxin alpha): score 0.39; CTD; 1 papers
- LBP (lipopolysaccharide binding protein): score 0.38; CTD; 1 papers
- MAPK1 (mitogen-activated protein kinase 1): score 0.35; CTD; 1 papers
- MMP9 (matrix metallopeptidase 9): score 0.33; CTD; 1 papers
- NOS3 (nitric oxide synthase 3): score 0.33; CTD; 1 papers
- TGFB1 (transforming growth factor beta 1): score 0.33; CTD; 1 papers
- TGFBI (transforming growth factor beta induced): score 0.33; CTD; 1 papers
- CXCR2 (C-X-C motif chemokine receptor 2): score 0.32; CTD; 1 papers
- MIF (macrophage migration inhibitory factor): score 0.32; CTD; 1 papers
- ADORA2A (adenosine A2a receptor): score 0.30; CTD; 1 papers
- ADORA2B (adenosine A2b receptor): score 0.30; CTD; 1 papers
- IFNA2 (interferon alpha 2): score 0.30; CTD; 1 papers
- MAPK3 (mitogen-activated protein kinase 3): score 0.30; CTD; 1 papers
